Organism: Homo sapiens
Source: Enrichr library Rummagene signatures
Set type: gene sets mined from supplementary tables of open-access papers
Resource: https://rummagene.com/

Labelled down (552):
H4C4 CDC45 NAA15 FZD7 PRC1 FGF1 TUBA3C HNRNPC CTSL TUBB4B LANCL1 FAT1 CDCA8 RUMY2 CDT1 SMC4 MCM10 RAN DUT TCF19 RBM24 SGO1 H4C14 AMY1A NNT
CAPN2 VPS36 HNRNPCL4 SKA3 BORA H4C8 H4C13 DCP2 H4C2 CDCA4 DMBT1 H4C5 POLA1 MPP4 STK39 RRM2 STMN1 AMY1C NQO1 NAA50 PRIM1 HAS2 CENPM GHITM SH3BGRL
SRGN GGH SKA2 ARMCX2 KIF2C MCM6 DDIAS FBLN1 RACGAP1 CNKSR3 HASPIN PRKCH CALD1 APOBEC3B RAB21 USP13 CENPQ SHMT1 MOXD1 TMPO UBE2C POGLUT3 MCM7 PLK1 TTK
NUF2 ADAMTS6 PCK2 CAPN11 FZD6 DLK2 SH3RF2 PTTG3P EZH2 GLCE MASTL GMFB CCNA1 EIF2S2 CDCA7 NRGN H4C16 REEP1 CDCA2 PDGFC RBM12 DCUN1D4 GINS3 CCN2 GAS6
EDN1 LIMS1 PNMA8A FEN1 NRP1 CDCA7L TAP2 ITGAV CCDC190 BARD1 ASB9 NASP SRSF3 PSPH TCEAL5 HNRNPDL TRIM6 PTTG1 CENPF TMEM245 GINS4 PAICS SEC62 TAGLN AMY2A
EFEMP1 OGFOD1 TACC1 NDC1 GINS2 AMY1B CENPK FOXM1 PIMREG F3 MZT1 CPD DCK ANLN ENOPH1 WDR62 TK1 E2F2 SRSF6 ERCC6L RUMY1 KISS1 TBC1D31 GOLT1B SRPX
TPX2 RAD54B HNRNPA0 EIF4EBP2 ITGB3BP ADD3 PHKB MSRB3 TRDMT1 MTDH MELK KIF20B ATP2A2 DSG2 AZIN1 H4C12 AP1M1 CDCA3 TROAP ARHGAP33 ASNS KNTC1 YES1 SNRNP200 PCLAF
GPX8 ANKRD28 CDH4 HJURP IKBIP SPAG5 SKP2 SPC24 TIMM10 SLAIN2 COX20 HLA-DMA FBP1 FANCG GMDS LOXL4 GCLM SHISA2 EEF1A1 COCH NINJ2 SLC44A2 DONSON RAD51AP1 TIMELESS
NR2F2 HELLS PLEKHA6 KIF4B CST7 TRAM1 TFRC MAK16 SRSF7 CTSV METTL4 RBL1 MAMDC2 BCAT1 SNAPC1 RUMY4 KIF14 PBK GXYLT1 POLE2 PARP1 HSPA5 FARP1 RRM1 RWDD4
CAMSAP2 PKD2 MED14 TMEM64 KPNA3 UBE2G1 EXOC2 APOBEC3F SLTM KIF4A CDC25C PLAC8 RBM7 SNX16 MCM4 AKAP11 TACC3 PSAT1 NBN KPNA2 PRKCE DSCC1 FAR1 DTL UBASH3B
ROR1 PTP4A1 NCAPG PRR11 SPC25 NCAPD3 ARSB CDC50A LEPROT DIAPH3 TMEM116 MKI67 CKAP2 HNMT RGMB MYH10 HAT1 FKBP1A MTBP SACK1D GMNN PLK4 TUBA1C SPDL1 USP1
ITGB1 SHTN1 P3H2 FUT4 MIS18BP1 CERS6 DSN1 ARL4A ARHGEF10 RIMS2 PIR LITAF PROSER2 DHX29 TM7SF3 USP14 CCNB1 TMEM14A SLC7A5 AURKA LIG1 NDC80 SGO2 POLQ CENPW
THBS1 CCNB2 HADH KIF20A NLRP3 MCM3 CDC25A CA2 ADK COL12A1 NCAPD2 CCDC34 RFC5 YRDC H4C15 NUSAP1 COBLL1 CDK6 JPH1 NEK2 HAUS4 ISOC1 G3BP1 PPP1CB NCAPG2
CAV2 CROT SEPHS1 OIP5 TTC8 NEIL3 TAPT1 ASF1B LBR FRMD6 HPS3 ATG5 PAPSS2 FBXO5 RUMY3 PTTG2 CPSF6 PABPC4L DYSF HLA-DMB APBB1IP CEP44 APOBEC3D UHRF1 FAM111A
TCEAL9 SMC6 DEPDC1B POLA2 ERLIN1 NEXN CCSER2 FSTL1 CDC20 CENPN SMARCA2 LRRCC1 FAF2 HAUS8 B3GALNT1 IGFBP7 LNPK NIPAL3 CHD9 H4C11 BUB3 GCA SAAL1 ARHGAP19 H4C1
AXL PPIA EIF5A2 CENPU CDKN3 MYO10 BABAM2 RCN2 TFAM PCNA PRKAR1A KIFC1 AURKB BLM COL8A1 ACTG1 TCEAL3 LMNB1 KIF23 CHSY3 TMEM97 UBE2T CEP55 H4C9 CENPE
CDCA5 CHPT1 APOBEC3G COPS5 CAVIN2 ARHGAP11A SLC35E3 ENPP1 MARVELD2 DDX18 CCNE2 ATAD2 FANCD2 NMU NIBAN1 JPT1 UBE2J1 UCP2 NELL2 CKS2 MYBL1 PDCD6IP PARPBP IPO5 ASPM
HLA-DRA DDX46 LRP8 GTSE1 GAS2L3 TSEN15 INIP WDR35 NUDT21 MATN2 SRBD1 PSRC1 PLAT KIF15 ANXA3 KIF18A LRRC20 PRICKLE1 TMEM71 H4C6 EEF1A1P5 EXO1 HMGN2 TUBA3D ENC1
TOP2A SLC44A1 MAD2L1 ACSL4 G2E3 MCM2 POLR3G SERTAD4 TUBB FKBP1C EPDR1 KIF11 DIS3L ACAT2 TYMS DEPDC1 PHF19 TUBA1A SFT2D1 CENPA IRX3 AP1M2 CDIN1 PGM2 SMC2
HNRNPU PXDN TNPO1 SDC1 RCCD1 DLGAP5 ADAM9 CHST4 H4C3 PABIR2 HLTF ZWINT HMGB2 TRAPPC1 GCNT1 STIL RMI1 OAT APMAP FANCI KAT2B GPSM2 CCNF CILK1 SSR3
HMMR HNRNPCL2 SKP1 SPIN4 AMY2B UGGT1 CD74 CBFB REEP5 CHST7 BDNF CDC7 MND1 CKS1B CKAP2L SNCAIP USP47 PRKCA SLC7A2 RPS6KA4 LPP CCNA2 OXCT1 ZNF239 SYBU
FNDC3B BIRC5 KIF22 TRMT5 SRI AHCTF1 CHAF1B SERINC2 NEDD4L LEF1 TEDC2 HNRNPH3 UNG LIMCH1 CNTRL TRA2B UBR7 APOBEC3H RFC3 BUB1 CCP110 GCNT2 TNFRSF1B GPX3 TMEM18
PLS1 HNRNPCL1

Set: PMC4637303-oncotarget-06-19528-s004.xlsx-g1s Down txt-ogfod1KD Downregulated Genes
Study: PMC4637303
